Organism: Xenopus tropicalis
Source: Gene Ontology annotations
Aspect: biological process
Evidence codes: IBA biological aspect of ancestor

Genes annotated directly (1):
- terf2 (telomeric repeat binding factor 2): involved in, IBA

GO term: negative regulation of telomere maintenance via recombination
Any process that stops, prevents, or reduces the frequency, rate or extent of a recombinational process involved in the maintenance of proper telomeric length.
Identifier: GO:0032208
Synonyms: down regulation of telomere maintenance via recombination; down-regulation of telomere maintenance via recombination; downregulation of telomere maintenance via recombination
Parent terms: is a negative regulation of telomere maintenance; is a regulation of telomere maintenance via recombination; is a negative regulation of mitotic recombination; is a negative regulation of DNA recombination at telomere
Regulates: negatively regulates telomere maintenance via recombination
